Gene list: dental pulp necrosis
Species: Homo sapiens
Database: Harmonizome dataset DISEASES Text-mining Gene-Disease Association Evidence Scores
Set type: disease
Association: gene-disease associations from automated text-mining of biomedical literature
Measurement: association by text-mining

Genes (36):
KRI1, CES3, AMELY, AMELX, CES2, AMBN, GML, NT5C2, RBMS1, SPSB1, CES1, SACS, GNB1, NOVA2, CDIPT, SP7, IL1R1, TAC1, CALCA, HAND2, PER3, NPS, BMP4, FGF2, CTSK,
NANOG, GLS2, EDA, RUNX2, BMP2, MMD, PGF, FGF1, NPY, CASP9, HIF1A
